# RPLA

Organism: Escherichia coli K-12
Source: Enrichr library PPI Hub Proteins
Set type: proteins that physically interact with the named protein or belong to its complex
Resource: http://amp.pharm.mssm.edu/X2K

Genes (136):
- aidB
- alkA
- allR
- atpA
- cbpA
- clpP (ATP-dependent Clp protease proteolytic subunit)
- dfp
- cspA
- cspC
- cspD
- cspE
- cspG
- cspI
- dam
- dcm
- dctR
- dcyD
- deaD
- der
- dnaB
- dnaE
- dnaG
- dnaJ (chaperone protein DnaJ)
- dnaK
- dnaQ
- dnaX
- dppF
- selB (selenocysteyl-tRNA-specific translation elongation factor)
- fabA
- fabZ
- ffh
- fmt
- glmU
- glnB
- cspB (cold shock-like protein CspB)
- hemH
- hfq
- holB
- hscB
- hslR
- hupB
- iclR
- ihfA
- ihfB
- kdsA
- ligA
- lpxD
- malP
- moaC
- maa (maltose O-acetyltransferase)
- NEUC2
- rnr (RNase R)
- nusA
- parC
- pnp (polynucleotide phosphorylase)
- priA
- priB
- priC
- pssA (phosphatidylserine synthase)
- pyrH
- recG
- waaF
- rhlB
- rhlE
- rlmE
- rlmL
- rlmN
- rluB
- rluC
- rluF
- rne
- rnpA
- rplD
- rplJ
- rplK
- rplP
- rplQ
- rplS
- rplW
- rplX
- rpoA
- rpoB
- rpoC
- rpoD
- rpoS
- rppH
- rpsA (30S ribosomal subunit protein S1)
- rpsD
- rpsE
- rpsF
- rpsG
- rpsL
- rpsN
- rpsO
- rpsP
- rpsS
- rlmC
- rutR
- smpB
- srlR
- srmB
- sufC
- tgt
- thiI
- thrS
- tig
- tilS
- holE (DNA polymerase III subunit theta)
- trmL
- TUF
- ulaR
- uvrC
- waaA
- wcaK
- arfB
- pdeL
- ybaK
- ybaZ
- ybcJ
- ybeZ
- ybiA
- ybjX
- matP
- ychJ
- yciH
- rlhA
- ydhQ
- ydiE
- nimR
- yeaO
- yfiF
- ygaV
- yhbQ
- yibL
- ymgA
- yneG
